MBL2 (Homo sapiens): relations recorded in curated interaction databases

MBL2 interacts with APCS (IntAct) [PMID 21106539]; APOH (IntAct) [PMID 32759297]; CALCR (HPRD) [PMID 11560994]; CALR (BioGRID/HPRD) [PMID 8062452]; CD93 (HPRD) [PMID 9476117]; CR1 (IntAct) [PMID 23460739]; DCAF6 (BioGRID) [PMID 36688959]; DCK (BioGRID) [PMID 33961781]; EGLN3 (BioGRID) [PMID 33961781]; FBXO11 (BioGRID) [PMID 33961781]; FCN3 (IntAct) [PMID 23785123]; FUBP3 (BioGRID) [PMID 33961781]; GALNT9 (BioGRID) [PMID 33961781]; KRT1 (BioGRID/HPRD) [PMID 11549596]; LRP1 (IntAct) [PMID 21054788]; MAD2L1 (HPRD) [PMID 11804586]; MASP1 (IntAct/DIP/BioGRID/HPRD) [PMID 10878362, 19939495, 20956340, 21035894, 22607836, 22854970 and 5 more]; MASP2 (IntAct/BioGRID/HPRD) [PMID 10878362, 11290788, 15117939, 22607836, 27104295, 32041782 and 1 more]; PCGF3 (BioGRID) [PMID 33961781]; PDIA5 (BioGRID) [PMID 33961781]; PSMA1 (BioGRID) [PMID 33961781]; PSMA2 (BioGRID) [PMID 33961781]; PSMA3 (BioGRID) [PMID 33961781]; PSMA6 (BioGRID) [PMID 33961781]; PSMB1 (BioGRID) [PMID 33961781].
MBL2 interacts with PSMB2 (BioGRID) [PMID 33961781]; PSMB3 (BioGRID) [PMID 33961781]; PSMB4 (BioGRID) [PMID 33961781]; PSMB7 (BioGRID) [PMID 33961781]; PSME4 (BioGRID) [PMID 33961781]; PTPRC (HPRD) [PMID 11564800]; PTX3 (IntAct) [PMID 21106539]; RASL11A (BioGRID) [PMID 33961781]; SLTM (IntAct/BioGRID) [PMID 30021884]; SPIN4 (BioGRID) [PMID 33961781]; TGIF2LX (BioGRID) [PMID 33961781]; TLR3 (IntAct) [PMID 24530528]; TLR4 (IntAct) [PMID 21383675]; TRAPPC2 (BioGRID) [PMID 20498720]; TRAPPC2B (BioGRID) [PMID 20498720]; TRMU (BioGRID) [PMID 33961781]; UBE2J2 (BioGRID) [PMID 33961781]; UBQLN2 (IntAct/BioGRID) [PMID 32296183]; YBX1 (IntAct) [PMID 22118625].